GO term: oxidoreductase activity, acting on paired donors, with incorporation or reduction of molecular oxygen
Species: Xenopus laevis
Database: Gene Ontology annotations
Description: Catalysis of an oxidation-reduction (redox) reaction in which hydrogen or electrons are transferred from each of two donors, and molecular oxygen is reduced or incorporated into a donor.
Identifier: GO:0016705
Parent terms: is a oxidoreductase activity
Child terms with annotated genes: prostaglandin-endoperoxide synthase activity (3); steroid 7-alpha-hydroxylase activity (1); retinoic acid 4-hydroxylase activity (2); 3-demethoxyubiquinol 3-hydroxylase activity (1); 2-oxoglutarate-dependent dioxygenase activity (61); oxidoreductase activity, acting on paired donors, with incorporation or reduction of molecular oxygen, NAD(P)H as one donor, and incorporation of one atom of oxygen (12); oxidoreductase activity, acting on paired donors, with incorporation or reduction of molecular oxygen, reduced flavin or flavoprotein as one donor, and incorporation of one atom of oxygen (46); oxidoreductase activity, acting on paired donors, with incorporation or reduction of molecular oxygen, reduced iron-sulfur protein as one donor, and incorporation of one atom of oxygen (3); oxidoreductase activity, acting on paired donors, with incorporation or reduction of molecular oxygen, reduced pteridine as one donor, and incorporation of one atom of oxygen (5); oxidoreductase activity, acting on paired donors, with incorporation or reduction of molecular oxygen, reduced ascorbate as one donor, and incorporation of one atom of oxygen (4); oxidoreductase activity, acting on paired donors, with incorporation or reduction of molecular oxygen, another compound as one donor, and incorporation of one atom of oxygen (4); oxidoreductase activity, acting on paired donors, with oxidation of a pair of donors resulting in the reduction of molecular oxygen to two molecules of water (10); deoxyhypusine monooxygenase activity (1); FAD-dependent H3K4me/H3K4me3 demethylase activity (2)
Aspect: molecular function
Evidence codes: IEA electronic annotation

Genes annotated directly: enables, IEA (106):
- cyp4b1.5.L (cytochrome P450 family 4 subfamily B member 1 gene 5 L homeolog)
- p4ha2.S (prolyl 4-hydroxylase, alpha polypeptide 2 S homeolog)
- cyp7a1.L (cytochrome P450 family 7 subfamily A member 1 L homeolog)
- ogfod1.L (2-oxoglutarate and iron dependent oxygenase domain containing 1 L homeolog)
- cyp2r1.S (cytochrome P450 family 2 subfamily R member 1 S homeolog)
- cyp2d6.S (ytochrome P450 family 2 subfamily D member 6 S homeolog)
- cyp7b1.L (cytochrome P450 family 7 subfamily B member 1 L homeolog)
- cyp4b1.6.L (cytochrome P450 family 4 subfamily B member 1 gene 6 L homeolog)
- cyp20a1.L (cytochrome P450 family 20 subfamily A member 1 L homeolog)
- cyp8b1.S (cytochrome P450 family 8 subfamily B member 1, gene 1 S homeolog)
- cyp51a1.L (cytochrome P450 family 51 subfamily A member 1 L homeolog)
- cyp2a6.2.L (cytochrome P450 family 2 subfamily a member 6 gene 2 L homeolog)
- cyp2a6.11.S (cytochrome P450 family 2 subfamily A member 6 gene 11 S homeolog)
- cyp2a6.5.L (cytochrome P450 family 2 subfamily A member 6 gene 5 L homeolog)
- cyp2a6.11.L
- plod2.L (procollagen-lysine, 2-oxoglutarate 5-dioxygenase 2 L homeolog)
- egln2.L (egl-9 family hypoxia-inducible factor 2 L homeolog)
- cyp19a1.L (cytochrome P450 family 19 subfamily A member 1 L homeolog)
- cyp17a1.L (cytochrome P450 family 17 subfamily A member 1 L homeolog)
- egln1.S (egl-9 family hypoxia-inducible factor 1 S homeolog)
- cyp4b1.L (cytochrome P450, family 4, subfamily B, polypeptide 1 L homeolog)
- p3h1.L (prolyl 3-hydroxylase 1 L homeolog)
- ogfod3.L (2-oxoglutarate and iron-dependent oxygenase domain containing 3 L homeolog)
- coq6.S (coenzyme Q6 monooxygenase S homeolog)
- cyp1a1.S (cytochrome P450 family 1 subfamily A member 1 S homeolog)
- cyp27c1.L (cytochrome P450 family 27 subfamily C member 1 L homeolog)
- cyp4f22.S (cytochrome P450 family 4 subfamily F member 22 S homeolog)
- cyp26a1.L (cytochrome P450 family 26 subfamily A member 1 L homeolog)
- p3h2.S (prolyl 3-hydroxylase 2 S homeolog)
- cyp2a6.2.S (cytochrome P450 family 2 subfamily a member 6 gene 2 S homeolog)
- p4htm.S (prolyl 4-hydroxylase, transmembrane (endoplasmic reticulum) S homeolog)
- cyp2k4.4.L (cytochrome P450 family 2 subfamily k member 4 gene 4 L homeolog)
- cyp2k4.S (cytochrome P450 2K4 gene 1 S homeolog)
- cyp8b1.2.L (cytochrome P450 family 8 subfamily B member 1, gene 2 L homeolog)
- cyp4b1.4.L (cytochrome P450 family 4 subfamily B member 1 gene 4 L homeolog)
- cyp2a6.13.L (cytochrome P450 family 2 subfamily A member 6 gene 13 L homeolog)
- cyp1b1.L (cytochrome P450 family 1 subfamily B member 1 L homeolog)
- cyp27a1.L (cytochrome P450 family 27 subfamily A member 1 gene 1 L homeolog)
- p4ha1.L (prolyl 4-hydroxylase, alpha polypeptide 1 L homeolog)
- plod1.L (procollagen-lysine, 2-oxoglutarate 5-dioxygenase 1 L homeolog)
- cyp1b1.S (cytochrome P450 family 1 subfamily B member 1 S homeolog)
- cyp2w1l.L (cytochrome P450 family 2, subfamily w member 1 like L homeolog)
- XB5848842.L (cytochrome P450 2K1 L homeolog)
- p4ha1.S (prolyl 4-hydroxylase, alpha polypeptide 1 S homeolog)
- cyp2j6l.L (Cytochrome P450 family 2, subfamily J, polypeptide 6-like L homeolog)
- egln3.S (egl-9 family hypoxia-inducible factor 3 S homeolog)
- cyp2a6.7.L (cytochrome P450 family 2 subfamily A member 6 gene 7 L homeolog)
- cyp11a1.S (cytochrome P450 family 11 subfamily A member 1 S homeolog)
- cyp2a6.4.L (cytochrome P450 family 2 subfamily A member 6 gene 4 L homeolog)
- cyp2a6.3.L (cytochrome P450 family 2 subfamily A member 6 gene 3 L homeolog)
- cyp21a2.L (cytochrome P450 family 21 subfamily A member 2, gene 1 L homeolog)
- p4htm.L (prolyl 4-hydroxylase, transmembrane (endoplasmic reticulum) L homeolog)
- cyp27b1.S (cytochrome P450 family 27 subfamily B member 1 S homeolog)
- cyp46a1.2.L (cytochrome P450 family 46 subfamily A member 1, gene 2 L homeolog)
- cyp2a6.8.L (cytochrome P450 family 2 subfamily A member 6 gene 8 L homeolog)
- cyp27c1.S (cytochrome P450 family 27 subfamily C member 1 S homeolog)
- cyp2a6.L (cytochrome P450 family 2 subfamily A member 6 gene 1 L homeolog)
- cyp7a1.S (cytochrome P450 family 7 subfamily A member 1 S homeolog)
- cyp3a4.2.L (cytochrome P450 family 3 subfamily A member 4, gene 2 L homeolog)
- cyp4b1.2.L (cytochrome P450 family 4 subfamily B member 1 L homeolog)
- cyp3a4.L (cytochrome P450 family 3 subfamily A member 4, gene 1 L homeolog)
- ogfod2.L (2-oxoglutarate and iron dependent oxygenase domain containing 2 L homeolog)
- cyp2b6.L (cytochrome P450 family 2 subfamily B member 6 L homeolog)
- cyp2u1.L (cytochrome P450 family 2 subfamily U member 1 L homeolog)
- nos2.S (nitric oxide synthase 2 S homeolog)
- p4ha2.L (prolyl 4-hydroxylase, alpha polypeptide 2 L homeolog)
- cyp2f1l.L (cytochrome P450 family 2 subfamily F member 1 like gene 1 L homeolog)
- XB5798854.L (uncharacterized XB5798854 L homeolog)
- cyp2a6.10.L (cytochrome P450 family 2 subfamily A member 6 gene 10 L homeolog)
- p3h2.L (prolyl 3-hydroxylase 2 L homeolog)
- cyp2j6.S (cytochrome P450, family 2, subfamily j, polypeptide 6 S homeolog)
- cyp26b1.L (cytochrome P450 family 26 subfamily B member 1 L homeolog)
- plod1.S (procollagen-lysine, 2-oxoglutarate 5-dioxygenase 1 S homeolog)
- coq6.L (coenzyme Q6 monooxygenase L homeolog)
- plod3.L (procollagen-lysine, 2-oxoglutarate 5-dioxygenase 3 L homeolog)
- XB5761350.L (cytochrome P450 2B4-like L homeolog)
- cyp4v2.L (cytochrome P450 family 4 subfamily V member 2, gene 1 L homeolog)
- cyp4f2.L (cytochrome P450 family 4 subfamily F member 2 L homeolog)
- dop1a.L (DOP1 leucine zipper like protein A L homeolog)
- cyp2a6.S (cytochrome P450 family 2 subfamily A member 6 gene 1 S homeolog)
- cyp26b1.S (cytochrome P450 family 26 subfamily B member 1 S homeolog)
- tbxas1.L (thromboxane A synthase 1 L homeolog)
- cyp1a1.L (cytochrome P450 family 1 subfamily A member 1 L homeolog)
- cyp26c1.S (cytochrome P450 family 26 subfamily C member 1 S homeolog)
- plod2.S (procollagen-lysine, 2-oxoglutarate 5-dioxygenase 2 S homeolog)
- cyp4b1.3.L (cytochrome P450 family 4 subfamily B member 1 gene 3 L homeolog)
- ptgis.L (prostaglandin I2 (prostacyclin) synthase L homeolog)
- cyp46a1.L (cytochrome P450 family 46 subfamily A member 1, gene 1 L homeolog)
- cyp51a1.S (cytochrome P450 family 51 subfamily A member 1 S homeolog)
- cyp2r1.L (cytochrome P450 family 2 subfamily R member 1 L homeolog)
- egln3.L (egl-9 family hypoxia-inducible factor 3 L homeolog)
- cyp26c1.L (cytochrome P450 family 26 subfamily C member 1 L homeolog)
- cyp27b1.L (cytochrome P450 family 27 subfamily B member 1 L homeolog)
- XB5769266.L (uncharacterized XB5769266 L homeolog)
- XB5880541.S (cytochrome P450 2C31-like S homeolog)
- cyp39a1.L (cytochrome P450 family 39 subfamily A member 1 L homeolog)
- cyp2f1.S (cytochrome P450 family 2 subfamily F member 1 S homeolog)
- cyp3a5.L (cytochrome P450 family 3 subfamily A member 5 L homeolog)
- cyp26a1.S (cytochrome P450 family 26 subfamily A member 1 S homeolog)
- cyp24a1.L (cytochrome P450 family 24 subfamily A member 1 L homeolog)
- XB5761350.S (cytochrome P450 2B4-like S homeolog)
- nos2.L (nitric oxide synthase 2 L homeolog)
- cyp2a6.9.L (cytochrome P450 family 2 subfamily A member 6 gene 9 L homeolog)
- cyp2c8.2.L (cytochrome P450, family 2, subfamily C, polypeptide 8, gene 2 L homeolog)
- cyp46a1.3.L (cytochrome P450 family 46 subfamily A member 1, gene 3 L homeolog)
- p3h3.S (prolyl 3-hydroxylase 3 S homeolog)

Further genes annotated to more specific terms (84):
- agmo.L (alkylglycerol monooxygenase L homeolog)
- alkbh1.L (alkB homolog 1, histone H2A dioxygenase L homeolog)
- alkbh2.L (alkB homolog 2, alpha-ketoglutarate-dependent dioxygenase L homeolog)
- alkbh3.L (alkB homolog 3, alpha-ketoglutarate-dependent dioxygenase L homeolog)
- alkbh5.L (alkB homolog 5, RNA demethylase L homeolog)
- alkbh6.L (alkB homolog 6 L homeolog)
- asph.L (aspartate beta-hydroxylase L homeolog)
- bbox1.S (butyrobetaine (gamma), 2-oxoglutarate dioxygenase (gamma-butyrobetaine hydroxylase) 1 S homeolog)
- cmah.L (cytidine monophospho-N-acetylneuraminic acid hydroxylase L homeolog)
- coq7.L (coenzyme Q7 homolog, ubiquinone L homeolog)
- dbh.S (dopamine beta-hydroxylase (dopamine beta-monooxygenase) S homeolog)
- degs1.L (delta(4)-desaturase, sphingolipid 1 L homeolog)
- degs1.S (delta(4)-desaturase, sphingolipid 1 S homeolog)
- degs2.L (delta(4)-desaturase, sphingolipid 2 L homeolog)
- degs3.L (degenerative spermatocyte homolog 3, lipid desaturase L homeolog)
- degs3.S (degenerative spermatocyte homolog 3, lipid desaturase S homeolog)
- dohh.L (deoxyhypusine hydroxylase L homeolog)
- fa2h.L (fatty acid 2-hydroxylase L homeolog)
- fa2h.S (fatty acid 2-hydroxylase S homeolog)
- fmo2.L (flavin containing dimethylaniline monooxygenase 2 L homeolog)
- fmo3.L (flavin containing dimethylaniline monoxygenase 3 L homeolog)
- fmo5.2.L (flavin containing dimethylaniline monoxygenase 5 gene 2 L homeolog)
- fmo5.2.S (flavin containing dimethylaniline monoxygenase 5 gene 2 S homeolog)
- fmo5.L (flavin containing dimethylaniline monoxygenase 5 gene 1 L homeolog)
- fto.L (FTO alpha-ketoglutarate dependent dioxygenase L homeolog)
- hmox1.L (heme oxygenase 1 L homeolog)
- hmox1.S (heme oxygenase 1 S homeolog)
- hmox2.S (heme oxygenase 2 S homeolog)
- jmjd4.L (jumonji domain containing 4 L homeolog)
- jmjd6.L (jumonji domain containing 6 L homeolog)
- jmjd6.S (jumonji domain containing 6 S homeolog)
- jmjd7.S (jumonji domain containing 7 S homeolog)
- kdm1a.L (lysine (K)-specific demethylase 1A L homeolog)
- kdm1b.L (lysine (K)-specific demethylase 1B L homeolog)
- kdm2a.L (lysine (K)-specific demethylase 2A L homeolog)
- kdm2b.L (lysine (K)-specific demethylase 2B L homeolog)
- kdm3a.L (lysine (K)-specific demethylase 3A L homeolog)
- kdm3a.S (lysine (K)-specific demethylase 3A S homeolog)
- kdm3b.L (lysine (K)-specific demethylase 3B L homeolog)
- kdm3b.S (lysine (K)-specific demethylase 3B S homeolog)
- kdm4a.L (lysine (K)-specific demethylase 4A L homeolog)
- kdm4a.S (lysine (K)-specific demethylase 4A S homeolog)
- kdm4c.L (lysine (K)-specific demethylase 4C L homeolog)
- kdm4c.S (lysine (K)-specific demethylase 4C S homeolog)
- kdm5a.L (lysine demethylase 5A L homeolog)
- kdm5b.S (lysine demethylase 5B S homeolog)
- kdm5c.L (lysine demethylase 5C L homeolog)
- kdm5c.S (lysine demethylase 5C S homeolog)
- kdm6a.S (lysine demethylase 6A S homeolog)
- kdm6b.L (lysine (K)-specific demethylase 6B L homeolog)
- kdm6b.S (lysine (K)-specific demethylase 6B S homeolog)
- mical2.L (microtubule associated monooxygenase, calponin and LIM domain containing 2 L homeolog)
- mical2.S (microtubule associated monooxygenase, calponin and LIM domain containing 2 S homeolog)
- moxd1.S (monooxygenase, DBH-like 1 S homeolog)
- nos1.L (nitric oxide synthase 1 L homeolog)
- nos3.L (nitric oxide synthase 3 L homeolog)
- pah.L (phenylalanine hydroxylase L homeolog)
- pah.S (phenylalanine hydroxylase S homeolog)
- pam.L (peptidylglycine alpha-amidating monooxygenase L homeolog)
- pam.S (peptidylglycine alpha-amidating monooxygenase S homeolog)
- phyh.L (phytanoyl-CoA 2-hydroxylase L homeolog)
- phyh.S (phytanoyl-CoA 2-hydroxylase S homeolog)
- ptgs1.S (prostaglandin-endoperoxide synthase 1 S homeolog)
- ptgs2.L (prostaglandin-endoperoxide synthase 2 L homeolog)
- ptgs2.S (prostaglandin-endoperoxide synthase 2S homeolog)
- riox1.L (ribosomal oxygenase 1 L homeolog)
- riox2.L (ribosomal oxygenase 2 L homeolog)
- sc5d.L (sterol-C5-desaturase L homeolog)
- scd.L (stearoyl-CoA desaturase (delta-9-desaturase) L homeolog)
- scd.S (stearoyl-CoA desaturase (delta-9-desaturase) S homeolog)
- sqle.L (squalene epoxidase L homeolog)
- sqle.S (squalene epoxidase S homeolog)
- tet2.L (tet methylcytosine dioxygenase 2 L homeolog)
- tet2.S (tet methylcytosine dioxygenase 2 S homeolog)
- tet3.L (tet methylcytosine dioxygenase 3 L homeolog)
- tet3.S (tet methylcytosine dioxygenase 3 S homeolog)
- th.S (tyrosine hydroxylase S homeolog)
- tmlhe.L (trimethyllysine hydroxylase, epsilon L homeolog)
- tmlhe.S (trimethyllysine hydroxylase, epsilon S homeolog)
- tph1.L (tryptophan hydroxylase 1 L homeolog)
- tyr.S (tyrosinase S homeolog)
- tyw5.L (tRNA-yW synthesizing protein 5 L homeolog)
- XB5992703.L (uncharacterized XB5992703 L homeolog)
- XB5992703.S (uncharacterized XB5992703 S homeolog)
